Organism: Xenopus laevis
Source: Gene Ontology annotations
Aspect: biological process
Evidence codes: ISS sequence or structural similarity

Genes annotated directly (3):
- seh1l.L (SEH1 like nucleoporin L homeolog): acts upstream of or within, ISS
- seh1l.S (SEH1 like nucleoporin S homeolog): acts upstream of or within, ISS
- wdr24.L (WD repeat domain 24 L homeolog): acts upstream of or within, ISS

Further genes annotated to more specific terms (25):
- asns.L (asparagine synthetase (glutamine-hydrolyzing) L homeolog)
- cartpt.L (CART prepropeptide L homeolog)
- cartptl.L (CART prepropeptide like L homeolog)
- cartptl.S (CART prepropeptide like S homeolog)
- eif2ak4.L (eukaryotic translation initiation factor 2 alpha kinase 4 L homeolog)
- eif2s1.S (eukaryotic translation initiation factor 2 subunit alpha S homeolog)
- foxo1.L (forkhead box O1 L homeolog)
- impact.L (impact RWD domain protein L homeolog)
- kics2.L (KICSTOR subunit 2 L homeolog)
- MGC145330.L (uncharacterized protein MGC145330 L homeolog)
- MGC145330.S (uncharacterized protein MGC145330 S homeolog)
- nprl3.L (NPR3-like, GATOR1 complex subunit L homeolog)
- postn.L (periostin, osteoblast specific factor L homeolog)
- postn.S (periostin, osteoblast specific factor S homeolog)
- rnf152.L (ring finger protein 152 L homeolog)
- rnf152.S (ring finger protein 152 S homeolog)
- rragc.S (Ras related GTP binding C S homeolog)
- rragd.L (Ras related GTP binding D L homeolog)
- rragd.S (Ras related GTP binding D S homeolog)
- samtor.S (S-adenosylmethionine sensor upstream of mTORC1 S homeolog)
- vdr.S (vitamin D receptor S homeolog)
- wdr45.S (WD repeat domain 45 S homeolog)
- wdr45b.S (WD repeat domain 45B S homeolog)
- wipi1.S (WD repeat domain, phosphoinositide interacting 1 S homeolog)
- wipi2.L (WD repeat domain, phosphoinositide interacting 2 L homeolog)

GO term: cellular response to nutrient levels
Any process that results in a change in state or activity of a cell (in terms of movement, secretion, enzyme production, gene expression, etc.) as a result of a stimulus reflecting the presence, absence, or concentration of nutrients.
Identifier: GO:0031669
Parent terms: is a response to nutrient levels; is a cellular response to stimulus
Child terms with annotated genes: cellular response to starvation (22); cellular response to nutrient (3)
